# glycine serine and threonine metabolism

Organism: Homo sapiens
Source: Harmonizome dataset KEGG Pathways
Set type: pathway
Association: protein-pathway associations from curated pathways
Measurement: association by literature curation

Genes (44):
PISD, GATM, AMT, DLD, DMGDH, AOC2, RDH14, ALAS1, MAOA, AKR1B10, CHKA, SDS, PSPH, AOC3, TARS2, SARS1, RDH13, SHMT2, GAMT, PEMT, PIPOX, BHMT, PSAT1, GNMT, TARS1,
AGXT, ALAS2, CHKB, CBS, SARDH, SHMT1, PHGDH, DAO, GARS1, HSD3B7, RDH11, SARS2, CHDH, GLDC, MAOB, GCAT, RDH12, AGXT2, CTH
